# bile

Organism: Homo sapiens
Source: Enrichr library Tissue Protein Expression from ProteomicsDB
Set type: proteins with high abundance in a cell line or tissue by mass spectrometry
Resource: https://www.proteomicsdb.org/

Genes (301):
DNAJB3P, GBA1, CREB3, EID2, SLC45A2, GFRAL, POU3F3, GOLGA6L6, ZNF585B, ZNF329, TMEM268, IGFBPL1, CNBD1, SNCB, ACE2, MS4A14, SOCS1, LRFN3, HOXA10, C1QTNF4, AKR1B10, DUS4L, PP2D1, ZBED3, CLEC12B,
BEST4, PLSCR2, CHRNB1, GRK1, NKX2-8, ITGB3BP, TTLL13, BEND2, MUC5B, KRTAP6-1, NSUN5P2, PTTG3P, VGLL3, IGDCC3, OR52Z1, RARB, SLC35B4, GALNT14, LINC00482, GLIS1, PLAAT4, PRR19, RNF26, MKX, ZSCAN16,
C1orf220, THRB, USP44, PRR3, TP73, ZNF627, IER2, PILRB, OR2B2, CEACAM6, KLHL31, LEPR, ZNF524, IL1RAP, FOXQ1, NKX6-3, MRGPRG, ANXA2P2, ZFY, F2RL2, FBXL4, CYP2R1, KLF11, ZNF266, SOX10,
SNAP91, CMTM2, CKLF, KCNV1, TTLL2, SRRD, EGR4, GTF2H2, SHC2, FAM194C, CSTL1, ZNF14, CACNB3, TGFA, TRIM31, USP41P, ZSWIM7, FAU, DDIT3, STARD6, S100A5, HEMK1, IL1RAPL2, CYP4A22, ZNF776,
ANKRD30BL, DLL3, BTNL2, CBY3, TMEM229B, DPPA3, ARL10, KRTAP19-5, SYCE1L, TMEM14A, ZNF341, CIMAP1D, P2RY8, HDX, B9D2, TSGA13, ZNF264, TMEM185A, ICAM3, KIRREL3, CCNO, SLC41A2, ASB8, KCNT1, PCSK4,
EGFL7, CCNB1IP1, OR51Q1, FAM222A, ETV7, ZNF699, HOXA2, GFI1, RNF223, ZAN, THAP2, DUSP13B, PRRG1, THAP8, ZNF468, IRX5, GPR137B, RIMS3, STIMATE, RIMBP3, KCNAB1, OR52R1, SCN2B, CXXC4, GDF9,
CNTNAP3, FAM151A, HLF, FIBCD1, OSGIN1, ZNF124, KCNA7, C3P1, NEURL3, RXFP3, NACA4P, NLGN4Y, ZFP57, UGT2B11, HRCT1, LTBR, SLC39A12, LILRA1, PGC, MEI4, ZMYND10, LNX2, PRR7, PPP1R2P1, RNF145,
ZNF493, OR2Z1, FAM107A, INSIG1, ANKMY1, B4GALNT4, OLIG1, PGBD2, ZNF274, OR2S2, SFTA3, CCL2, ZNF773, PNLIPRP3, TCF21, OCSTAMP, HERC2P3, KRTAP13-2, OR52A5, MAP1LC3C, PABPC5, ZNF83, SLC14A2, MIDN, ZNRF3,
ZFP2, IL12B, OR5G3, ZNF404, ETV1, ASB16, MORN1, ZNRF4, ZNF140, IL15, SLC39A2, AMIGO1, SHOX2, TAS1R3, KRT40, CLEC10A, RGPD5, VOPP1, CASTOR3P, PAGE5, KRABD1, ZNF107, XRCC3, ZNF616, HLA-H,
C8orf76, SOCS3, JPH4, ZNF695, ZNF563, MINDY4B, EN2, CNGA2, RRM2, TTC6, LRRC24, SRRM3, ANKDD1B, ASPHD1, TTLL3, ACSM4, CIMIP1, OR4K17, CCNJ, ZFX, SV2C, SLFN12L, COL25A1-DT, CYP2F1, TMEM74,
ABHD12B, RBFOX1, BMF, TAS2R8, NXPH4, PROP1, MAGEA11, VNN1, NPBWR2, EFCAB11, HEY1, TMEM138, RNF133, OR13C8, TREH, NFE2, PRSS8, B3GALT4, C2orf68, NPPB, PCDHGA2, BFAR, STK32A, WSB2, KLHL13,
ZNF154, WNT3, CDH24, NECAB3, XBP1, SHD, KCNJ15, ADGRF2P, KCNA1, ADGRG6, KLHL5, SYCP2L, PHLDB3, KCNN2, SLC1A2, FBXL17, TMEM101, TMEM218, RNF103, OR14C36, CDHR2, HOXB13, GATA5, BCL2A1, RNF187,
DTX4
